# Cloverleaf skull

Organism: Homo sapiens
Source: Human Phenotype Ontology gene annotations

Trilobar skull configuration when viewed from the front or behind.

Genes with this phenotype in their diseases (8):
- EXTL3 (exostosin like glycosyltransferase 3): Skeletal dysplasia-T-cell immunodeficiency-developmental delay syndrome (ORPHA:508533, occasional); immunoskeletal dysplasia with neurodevelopmental abnormalities (OMIM:617425, 1/3)
- FGFR1 (fibroblast growth factor receptor 1): Pfeiffer syndrome (OMIM:101600, occasional); osteoglophonic dysplasia (OMIM:166250)
- FGFR2 (fibroblast growth factor receptor 2): Apert syndrome (ORPHA:87, occasional); Cutis gyrata-acanthosis nigricans-craniosynostosis syndrome (ORPHA:1555, very frequent); Pfeiffer syndrome (OMIM:101600, occasional); 2 more
- FGFR3 (fibroblast growth factor receptor 3): thanatophoric dysplasia type 2 (OMIM:187601, 5/5); thanatophoric dysplasia type 1 (OMIM:187600); Thanatophoric dysplasia type 1 (ORPHA:1860, occasional); 1 more
- MEGF8 (multiple EGF like domains 8): Carpenter syndrome (ORPHA:65759, frequent)
- POR (cytochrome p450 oxidoreductase): Antley-Bixler syndrome with genital anomalies and disordered steroidogenesis (OMIM:201750)
- RAB23 (RAB23, member RAS oncogene family): Carpenter syndrome (ORPHA:65759, frequent)
- WDR35 (WD repeat domain 35): cranioectodermal dysplasia 2 (OMIM:613610)

Genes in whose patients this phenotype was looked for and not seen (1):
- FGFR3 : Muenke syndrome (OMIM:602849, 0/86)

Identifier: HP:0002676
Synonyms: Kleeblattschaedel
Parent terms: is a Abnormal calvaria morphology
